# central nervous system (part 2 of 2)

Organism: Homo sapiens
Source: TISSUES (Jensen lab), knowledge channel; confidence from 1 to 5
Aspect: BrendaTissueOBO

The central nervous system is that part of the nervous system that consists of the brain and spinal cord. The central nervous system (CNS) is one of the two major divisions of the nervous system. The other is the peripheral nervous system (PNS) which is outside the brain and spinal cord.

Genes annotated directly: confidence 4, UniProtKB-RC, continued:
MRPS21 MRPS22 MRPS25 MRPS28 MRPS6 MRRF MRTFA MRTFB MS4A15 MS4A5 MS4A8 MSANTD4 MSH6 MSI1 MSL2 MSL3 MSMO1 MSRA MSRB2 MSS51 MST1L MSTO1 MT1F MT1H MT2A
MT3 MTA1 MTA2 MTA3 MTAP MTCH1 MTCH2 MTCL1 MTCL2 MTDH MTERF1 MTERF2 MTFMT MTFP1 MTFR1L MTG2 MTHFD1 MTHFD2 MTHFR MTHFS MTHFSD MTMR1 MTMR14 MTMR2 MTMR3
MTMR4 MTMR7 MTMR9 MTNR1A MTOR MTPAP MTRES1 MTREX MTRF1 MTRFR MTRNR2L2 MTSS1 MTURN MTUS1 MTUS2 MUC20 MUL1 MUM1 MUS81 MUSTN1 MVB12B MX2 MXD1 MXI1 MXRA5
MXRA8 MYADM MYADML2 MYBBP1A MYBL2 MYBPC1 MYCL MYCN MYCT1 MYEF2 MYH10 MYH11 MYH14 MYH15 MYH2 MYH7B MYH9 MYL12B MYL6 MYL6B MYLIP MYLK MYNN MYO10 MYO15A
MYO15B MYO16 MYO18A MYO19 MYO1D MYO1H MYO3A MYO5A MYO5B MYO6 MYO9A MYOC MYOF MYOM3 MYORG MYRF MYRFL MYRIP MYSM1 MYT1 MYT1L MYZAP MZT2B N4BP1 N4BP2
N4BP3 NAA15 NAA20 NAA35 NAA38 NAA60 NAB1 NACA NACA2 NACAD NADK NADK2 NADSYN1 NAE1 NAF1 NAGK NAIP NALCN NALF1 NANP NAP1L1 NAP1L2 NAP1L3 NAP1L4 NAP1L5
NAP1L6P NAPA NAPB NAPEPLD NAPG NARS1 NARS2 NAT10 NAT16 NAT9 NAV1 NAV2 NAV3 NAXD NAXE NBEA NBEAL1 NBEAL2 NBN NBPF11 NBPF12 NBPF3 NBPF4 NCALD NCAM1
NCAM2 NCAPD3 NCAPH2 NCBP1 NCBP2 NCBP3 NCDN NCEH1 NCKAP1 NCKIPSD NCLN NCMAP NCOA3 NCOA5 NCOA6 NCOA7 NCOR1 NCOR2 NCR3LG1 NCS1 NDC1 NDC80 NDEL1 NDFIP1 NDFIP2
NDNF NDOR1 NDP NDRG1 NDRG2 NDRG4 NDST2 NDST3 NDST4 NDUFA13 NDUFA8 NDUFAF2 NDUFAF4 NDUFAF5 NDUFAF6 NDUFB1 NDUFB11 NDUFB4 NDUFB5 NDUFB6 NDUFB7 NDUFB8 NDUFB9 NDUFC1 NDUFS1
NDUFS3 NDUFS7 NDUFV1 NDUFV3 NEBL NECAB1 NECAB2 NECAB3 NECAP1 NECTIN1 NECTIN2 NECTIN3 NEDD4 NEDD4L NEDD9 NEFH NEFM NEGR1 NEIL2 NEK1 NEK4 NEK6 NEK8 NEK9 NELFA
NELFB NELL1 NELL2 NEMF NEMP1 NENF NEO1 NETO1 NETO2 NEU3 NEURL1 NEURL2 NEURL4 NEUROD1 NEUROD2 NEUROD4 NEUROD6 NEUROG1 NEUROG2 NEXMIF NFASC NFAT5 NFATC1 NFATC2IP NFIA
NFIB NFIC NFIX NFKB1 NFKBIA NFKBIE NFKBIZ NFRKB NFU1 NFXL1 NFYC NGB NGDN NGEF NGF NGFR NGLY1 NGRN NHERF1 NHERF2 NHLH1 NHLH2 NID1 NIF3L1 NIFK
NIM1K NIN NINJ2 NINL NIPA1 NIPAL3 NIPBL NIPSNAP3A NISCH NIT1 NKAIN1 NKAIN2 NKAIN4 NKD1 NKIRAS1 NKIRAS2 NKPD1 NKRF NKX2-2 NKX2-8 NKX6-2 NKX6-3 NLE1 NLGN1 NLGN2
NLGN3 NLGN4X NLGN4Y NLK NLN NLRC4 NLRC5 NLRP1 NLRP3 NLRX1 NMB NME1 NME5 NME6 NME7 NME8 NME9 NMNAT2 NMNAT3 NMRK1 NMS NMT1 NMU NNAT NOC2L
NOC4L NODAL NOG NOL10 NOL11 NOL3 NOL4 NOL6 NOL9 NOP14 NOP56 NOP58 NOP9 NOS1 NOS1AP NOS3 NOSIP NOTCH1 NOTCH2NLA NOTO NOVA1 NOVA2 NOXA1 NPAS1 NPAS3
NPAS4 NPAT NPC1 NPC2 NPDC1 NPEPL1 NPEPPS NPFFR1 NPFFR2 NPHP3 NPHP4 NPL NPLOC4 NPM1 NPM2 NPNT NPPC NPR2 NPSR1 NPTN NPTX1 NPTX2 NPVF NPY NPY1R
NPY2R NPY5R NQO1 NQO2 NR1D2 NR1H2 NR1H3 NR2E1 NR2F2 NR4A1 NR4A2 NR4A3 NRAS NRBF2 NRBP1 NRBP2 NRCAM NREP NRG1 NRG2 NRG3 NRGN NRIP2 NRN1 NRP2
NRSN1 NRSN2 NRXN1 NRXN2 NRXN3 NSD2 NSD3 NSF NSFL1C NSMAF NSMCE3 NSMF NSRP1 NSUN3 NSUN4 NSUN7 NT5C NT5C2 NT5C3A NT5DC1 NT5DC2 NT5DC4 NT5M NTAQ1 NTF3
NTMT1 NTN1 NTN4 NTNG1 NTPCR NTRK1 NTRK2 NTRK3 NTS NTSR1 NTSR2 NUAK1 NUBP2 NUCKS1 NUDC NUDCD1 NUDT12 NUDT16 NUDT18 NUDT21 NUDT3 NUDT4 NUDT9 NUFIP2 NUMB
NUP153 NUP155 NUP210 NUP214 NUP54 NUP58 NUP62 NUP93 NUPR1 NUTF2 NVL NWD1 NXF1 NXF2 NXF2B NXF3 NXF5 NXN NXNL2 NXPE3 NXPH1 NXPH3 NXPH4 NYAP1 NYAP2
NYNRIN NYX OAF OAS1 OAS3 OASL OAT OAZ1 OBI1 OBSCN OBSL1 OCIAD1 OCLM OCLN OCRL ODAD2 ODF2L ODR4 OGA OGDHL OGFOD1 OGFOD2 OGG1 OGN OGT
OLA1 OLAH OLFM1 OLFM2 OLFM3 OLIG1 OLIG2 OLR1 OMA1 OMD OMG OPA1 OPA3 OPALIN OPCML OPHN1 OPN4 OPRD1 OPRK1 OPRL1 OPRM1 OPTN OR10A5 OR10AD1 OR10J1
OR12D2 OR13A1 OR13J1 OR2A7 OR2C1 OR2G3 OR2L13 OR2L2 OR2S2 OR2W3 OR51B5 OR52B2 OR5C1 OR6A2 OR7A5 OR8B8 ORAI2 ORC3 ORC4 ORM1 ORM2 ORMDL1 ORMDL2 ORMDL3 OS9
OSBP2 OSBPL2 OSBPL3 OSBPL5 OSBPL6 OSBPL7 OSBPL8 OSCP1 OSGEP OSGEPL1 OSR1 OSTC OTC OTOF OTOR OTOS OTUD3 OTUD4 OTUD5 OTUD6B OTUD7A OTUD7B OTX1 OTX2 OXCT1
OXNAD1 P14 P2RX2 P2RX3 P2RX4 P2RX5 P2RX6 P2RX7 P2RY1 P2RY11 P2RY12 P2RY13 P2RY6 P3H4 P4HA1 P4HA2 P4HB P4HTM PA2G4 PAAF1 PABPC1L2A PABPC5 PABPN1 PACC1 PACS1
PACS2 PACSIN1 PACSIN2 PADI2 PADI3 PADI4 PAFAH1B1 PAFAH1B2 PAFAH2 PAG1 PAIP2 PAIP2B PAK1 PAK3 PAK4 PAK5 PAK6 PALD1 PALLD PALM PALM2AKAP2 PALS1 PAM PAN2 PANK1
PANK2 PANK4 PANX2 PAOX PAPLN PAPOLA PAPOLG PAPSS1 PAQR4 PAQR6 PAQR8 PARD6A PARG PARK7 PARM1 PARN PARP1 PARP11 PARP14 PARP16 PARP2 PARP3 PARP9 PARS2 PARVA
PARVB PARVG PASK PATE1 PAX5 PAX6 PAXBP1 PAXIP1 PAXX PBK PBX1 PCBP1 PCBP2 PCBP3 PCBP4 PCCB PCDH1 PCDH10 PCDH11X PCDH11Y PCDH15 PCDH17 PCDH18 PCDH19 PCDH20
PCDH8 PCDH9 PCDHA1 PCDHA10 PCDHA11 PCDHA12 PCDHA13 PCDHA2 PCDHA3 PCDHA4 PCDHA5 PCDHA6 PCDHA7 PCDHA8 PCDHA9 PCDHAC1 PCDHAC2 PCDHB1 PCDHB10 PCDHB11 PCDHB12 PCDHB15 PCDHB16 PCDHB3 PCDHB6
PCDHB7 PCDHGA1 PCDHGA10 PCDHGA11 PCDHGA12 PCDHGA2 PCDHGA3 PCDHGA4 PCDHGA5 PCDHGA6 PCDHGA7 PCDHGA8 PCDHGA9 PCDHGB1 PCDHGB2 PCDHGB3 PCDHGB4 PCDHGB6 PCDHGB7 PCDHGC3 PCDHGC4 PCDHGC5 PCF11 PCGF5 PCID2
PCLAF PCLO PCM1 PCMT1 PCMTD2 PCNP PCNT PCNX1 PCNX2 PCNX4 PCOLCE PCP4 PCSK1N PCSK2 PCSK6 PCSK9 PCYOX1 PCYT1A PCYT1B PDC PDCD11 PDCD1LG2 PDCD2 PDCD4 PDCD5
PDCD6 PDCD6IP PDCL PDE10A PDE1A PDE1B PDE2A PDE4A PDE4B PDE4C PDE4D PDE4DIP PDE5A PDE6B PDE6H PDE7B PDE8A PDE8B PDE9A PDGFB PDGFC PDGFRA PDGFRB PDGFRL PDHA1
PDHB PDHX PDIA2 PDIA3 PDIA6 PDIK1L PDILT PDK2 PDLIM2 PDLIM4 PDLIM7 PDP1 PDP2 PDPK1 PDPN PDPR PDRG1 PDSS1 PDXDC1 PDXP PDYN PDZD11 PDZD2 PDZD4 PDZD7
PDZRN3 PDZRN4 PEA15 PEBP1 PEG10 PEG3 PELI3 PELO PELP1 PEMT PENK PEPD PER1 PER2 PEX1 PEX10 PEX12 PEX14 PEX19 PEX26 PEX5L PEX7 PFAS PFDN5 PFKFB2
PFKFB3 PFKM PFKP PFN1 PFN2 PGA3 PGA4 PGA5 PGAM1 PGAP3 PGAP4 PGBD1 PGBD5 PGK1 PGK2 PGLS PGM1 PGM2L1 PGPEP1 PGRMC1 PGS1 PHACTR1 PHACTR2 PHACTR3 PHACTR4
PHB1 PHC2 PHC3 PHETA1 PHEX PHF13 PHF14 PHF2 PHF20 PHF20L1 PHF21A PHF21B PHF23 PHF24 PHF3 PHF6 PHF8 PHGDH PHIP PHKA1 PHKA2 PHKG2 PHLDA1 PHLDA3 PHLDB1
PHLPP1 PHLPP2 PHOSPHO1 PHOSPHO2 PHOX2A PHOX2B PHPT1 PHRF1 PHTF2 PHYH PHYHD1 PHYHIP PHYHIPL PHYKPL PI15 PI16 PI3 PI4K2A PI4K2B PI4KA PI4KB PIANP PIAS1 PIAS2 PIAS4
PICALM PID1 PIDD1 PIEZO2 PIF1 PIGA PIGG PIGH PIGK PIGM PIGP PIGT PIGU PIGW PIGX PIH1D1 PIK3AP1 PIK3IP1 PIK3R1 PIK3R2 PIK3R3 PIKFYVE PIN4 PIP4K2A PIP4K2B
PIP4P1 PIP4P2 PIP5K1A PIP5K1B PIP5K1C PIP5KL1 PIRT PISD PITHD1 PITPNA PITPNB PITPNC1 PITPNM1 PITPNM2 PITPNM3 PITRM1 PITX2 PIWIL4 PJA1 PJA2 PKD1L2 PKD2L1 PKIB PKM PKMYT1
PKN1 PKNOX2 PKP2 PKP4 PLA1A PLA2G15 PLA2G3 PLA2G4B PLA2G4C PLA2G4D PLA2G5 PLA2G6 PLA2R1 PLAA PLAAT3 PLAG1 PLAGL1 PLAT PLB1 PLCB1 PLCB4 PLCD1 PLCD3 PLCD4 PLCE1
PLCG1 PLCH1 PLCH2 PLCL1 PLCL2 PLD1 PLD2 PLD3 PLD5 PLD6 PLEKHA3 PLEKHA4 PLEKHA5 PLEKHA7 PLEKHA8 PLEKHB1 PLEKHB2 PLEKHF1 PLEKHG1 PLEKHG3 PLEKHG4 PLEKHG4B PLEKHG5 PLEKHH1 PLEKHH2
PLEKHH3 PLEKHM1 PLEKHM2 PLEKHM3 PLIN1 PLIN4 PLK3 PLK5 PLLP PLP1 PLPBP PLPP1 PLPP3 PLPP4 PLPP7 PLPPR3 PLS3 PLSCR3 PLSCR4 PLTP PLXDC1 PLXNA2 PLXNA3 PLXNA4 PLXNB1
PLXNB2 PLXNB3 PLXNC1 PLXND1 PM20D2 PMCH PMF1 PML PMM1 PMP2 PMP22 PMS2 PNCK PNISR PNKD PNLDC1 PNMA1 PNMA2 PNMA3 PNMA5 PNMT PNN PNOC PNPLA2 PNPLA3
PNPLA4 PNPLA5 PNPLA6 PNPLA7 PNPLA8 PNPO POC5 PODN PODXL2 POFUT1 POFUT2 POFUT3 POGK POGLUT1 POGZ POLD2 POLDIP3 POLG POLG2 POLI POLK POLM POLN POLR1C POLR1D
POLR2A POLR2B POLR2C POLR2G POLR2I POLR2J POLR2L POLR2M POLR3E POLR3F POLR3G POLR3H POLR3K POM121 POMC POMGNT1 POMGNT2 POMT1 POMT2 PON1 PON2 POP1 POP4 POPDC3 PORCN
POU1F1 POU2F3 POU3F2 POU3F3 POU3F4 POU6F1 PPA1 PPA2 PPAN PPARA PPARD PPARGC1A PPCS PPEF1 PPFIA1 PPFIA2 PPFIA3 PPFIA4 PPFIBP1 PPHLN1 PPIA PPIB PPID PPIE PPIH
PPIL1 PPIL2 PPIL3 PPIL4 PPIP5K1 PPIP5K2 PPL PPM1B PPM1D PPM1E PPM1F PPM1H PPM1J PPM1K PPM1L PPM1N PPME1 PPP1CA PPP1CB PPP1R12A PPP1R12B PPP1R13B PPP1R15A PPP1R16B PPP1R17
PPP1R1A PPP1R1B PPP1R21 PPP1R26 PPP1R27 PPP1R37 PPP1R3C PPP1R3D PPP1R3F PPP1R7 PPP1R9A PPP2R1A PPP2R1B PPP2R2A PPP2R2B PPP2R2C PPP2R2D PPP2R3A PPP2R3B PPP2R3C PPP2R5A PPP2R5B PPP2R5C PPP2R5D PPP2R5E
PPP3CA PPP3R1 PPP4R1 PPP4R2 PPP4R3A PPP4R3B PPP4R4 PPP5C PPP6C PPP6R1 PPP6R2 PPP6R3 PPRC1 PPT1 PPT2 PPTC7 PQBP1 PRAF2 PRAME PRB4 PRCC PRCD PRCP PRDM10 PRDM11
PRDM16 PRDM2 PRDM5 PRDM8 PRDX1 PRDX2 PRDX3 PRDX4 PRDX5 PRDX6 PREB PRECSIT PRELID1 PRELID2 PRELID3A PREPL PREX1 PREX2 PRICKLE1 PRICKLE4 PRIP1_HUMAN PRKAA1 PRKAB1 PRKACA PRKACB
PRKACG PRKAG2 PRKAR1B PRKAR2A PRKAR2B PRKCB PRKCD PRKCG PRKCH PRKCQ PRKCZ PRKDC PRKN PRKRA PRKRIP1 PRKX PRLH PRM2 PRMT1 PRMT2 PRMT3 PRMT6 PRMT7 PRMT8 PRMT9
PRND PRNP PRODH PROKR2 PROM2 PRORP PROX1 PRP4K PRPF18 PRPF38A PRPF40A PRPF40B PRPH PRPH2 PRPS1 PRPSAP1 PRPSAP2 PRR12 PRR13 PRR16 PRR5L PRRC1 PRRC2B PRRC2C PRRG1
PRRG3 PRRT2 PRRT3 PRSS1 PRSS12 PRSS22 PRSS3 PRSS33 PRSS35 PRSS55 PRSS58 PRTFDC1 PRUNE1 PRUNE2 PRX PRXL2B PSAP PSAPL1 PSD PSD2 PSD3 PSD4 PSEN1 PSEN2 PSENEN
PSMA1 PSMA2 PSMA4 PSMA6 PSMA7 PSMB1 PSMB2 PSMB3 PSMB4 PSMB5 PSMB6 PSMC1 PSMC2 PSMC3 PSMC5 PSMC6 PSMD10 PSMD12 PSMD13 PSMD14 PSMD4 PSMD6 PSMD9 PSME3 PSME4
PSRC1 PSTK PSTPIP1 PTAFR PTCD1 PTCH1 PTCHD1 PTCHD4 PTDSS1 PTDSS2 PTER PTGDR PTGDS PTGER4 PTGES2 PTGES3 PTGES3L-AARSD1 PTGFRN PTGIS PTGR1 PTGR2 PTGS1 PTH1R PTH2 PTH2R
PTHLH PTK2 PTK2B PTN PTOV1 PTP4A1 PTP4A2 PTPDC1 PTPN11 PTPN12 PTPN13 PTPN18 PTPN2 PTPN23 PTPN3 PTPN4 PTPN5 PTPN7 PTPRA PTPRE PTPRF PTPRG PTPRK PTPRN PTPRN2
PTPRO PTPRR PTPRS PTPRT PTPRU PTPRZ1 PTS PTX3 PUDP PUF60 PUM1 PUM2 PUS10 PUS7 PUS7L PVALB PWP2 PWWP3B PXDC1 PXMP4 PXN PYCR1 PYCR3 PYDC1 PYGB
PYGL PYGO1 PYGO2 PYROXD1 PYY Q02387_HUMAN Q2LD45_HUMAN QARS QCR10_HUMAN QDPR QKI QPCT QPCTL QPRT QRFPR QRSL1 QSOX1 QTMAN QTRT1 R3HCC1 R3HCC1L R3HDM1 R3HDM2 RAB10 RAB11A
RAB11B RAB11FIP2 RAB11FIP3 RAB11FIP4 RAB11FIP5 RAB13 RAB14 RAB15 RAB17 RAB18 RAB1A RAB1B RAB23 RAB24 RAB26 RAB27A RAB27B RAB28 RAB2A RAB2B RAB30 RAB31 RAB32 RAB33A RAB33B
RAB34 RAB35 RAB37 RAB39A RAB39B RAB3A RAB3B RAB3C RAB3D RAB3GAP2 RAB3IP RAB40A RAB40B RAB40C RAB42 RAB43 RAB4A RAB4B RAB5A RAB5B RAB5C RAB6A RAB6B RAB7A RAB8A
RAB8B RAB9A RAB9B RABAC1 RABEP1 RABGAP1 RABGEF1 RABGGTA RABGGTB RABIF RABL6 RAC2 RAC3 RACK1 RAD17 RAD21 RAD23A RAD51 RAD51D RAD52 RAD54L2 RADIL RADX RAI1 RAI14
RALB RALBP1 RALGAPA1 RALGAPA2 RALGAPB RALGDS RALGPS1 RALY RALYL RAMP1 RAMP3 RAN RANBP10 RANBP2 RANBP3L RANBP9 RANGAP1 RAP1A RAP1B RAP1GAP RAP1GAP2 RAP1GDS1 RAP2A RAP2B RAP2C
RAPGEF3 RAPGEF4 RAPGEF5 RAPGEF6 RAPH1 RARA RARG RASA2 RASA3 RASA4 RASAL1 RASD1 RASGEF1A RASGEF1C RASGRF1 RASGRF2 RASGRP1 RASGRP2 RASIP1 RASL10A RASL10B RASL11B RASL12 RASSF1 RASSF2
RASSF8 RAVER1 RAVER2 RBAK RBBP4 RBBP5 RBBP6 RBBP9 RBFOX2 RBFOX3 RBM10 RBM11 RBM12 RBM14-RBM4 RBM15B RBM19 RBM22 RBM23 RBM24 RBM25 RBM26 RBM27 RBM33 RBM39 RBM4
RBM42 RBM47 RBM48 RBM4B RBM5 RBM6 RBM7 RBMXL2 RBMY1A1 RBP7 RBSN RBX1 RC3H1 RC3H2 RCAN2 RCAN3 RCBTB1 RCBTB2 RCC1 RCC2 RCCD1 RCE1 RCHY1 RCN1 RCN3
RCOR2 RCOR3 RCSD1 RCVRN RDH11 RDH12 RDH5 RDX REC8 REEP1 REEP2 REEP5 REM1 REPS1 REPS2 RERE RERG RERGL REST RET RETN RETREG3 REV1 REV3L REXO1
REXO2 RFC4 RFC5 RFESD RFLNA RFPL1 RFPL2 RFPL3 RFT1 RFTN2 RFWD3 RFX2 RFX3 RFX4 RFX8 RFXAP RGCC RGL1 RGL2 RGMA RGN RGPD5 RGPD6 RGPD8 RGR
RGS11 RGS12 RGS13 RGS14 RGS16 RGS17 RGS18 RGS19 RGS20 RGS21 RGS3 RGS4 RGS5 RGS6 RGS7 RGS7BP RGS8 RGS9 RGS9BP RHBDD1 RHBDD3 RHBDF1 RHBDL3 RHBG RHCE
RHEB RHEBL1 RHOA RHOB RHOBTB1 RHOBTB2 RHOBTB3 RHOC RHOG RHOQ RHOT1 RHOU RHPN1 RHPN2 RIC1 RIC3 RIC8B RICTOR RIF1 RIGI RILP RILPL1 RIMBP2 RIMKLB RIMS1
RIMS2 RIMS3 RIN1 RIN2 RINT1 RIOK1 RIOK3 RIPK1 RIPK3 RIPOR1 RIPOR2 RIPPLY3 RIT2 RLBP1 RLF RLIG1 RLN1 RLN2 RMDN2 RMDN3 RMI1 RMP64 RNASE13 RNASEH2A RNASEK
RND1 RND2 RND3 RNF10 RNF103 RNF11 RNF111 RNF112 RNF113A RNF114 RNF121 RNF123 RNF126 RNF128 RNF13 RNF130 RNF135 RNF14 RNF141 RNF146 RNF148 RNF149 RNF150 RNF152 RNF157
RNF166 RNF167 RNF168 RNF169 RNF170 RNF175 RNF180 RNF181 RNF182 RNF19A RNF19B RNF2 RNF20 RNF207 RNF208 RNF212 RNF213 RNF214 RNF220 RNF25 RNF26 RNF34 RNF38 RNF4 RNF40
RNF44 RNF5 RNF6 RNF7 RNF8 RNFT1 RNH1 RNMT RNPC3 RNPEP RNPS1 RO60 ROBO1 ROBO2 ROBO4 ROCK1 ROCK2 ROGDI ROM1 ROMO1 ROPN1L ROR1 ROR2 RP2 RPA1
RPAIN RPAP1 RPAP2 RPE RPE65 RPF1 RPGRIP1 RPGRIP1L RPH3A RPL10 RPL10A RPL13 RPL14 RPL15 RPL17 RPL18 RPL18A RPL19 RPL21 RPL22 RPL23 RPL24 RPL26L1 RPL27 RPL28
RPL29 RPL3 RPL30 RPL31 RPL32 RPL35 RPL36A RPL37 RPL37A RPL39 RPL4 RPL41 RPL6 RPL7A RPL7L1 RPL8 RPL9 RPLP0 RPLP1 RPLP2 RPN1 RPP25 RPP30 RPP38-DT RPP40
RPRD1B RPRML RPS13 RPS15 RPS15A RPS16 RPS2 RPS20 RPS23 RPS24 RPS26 RPS27A RPS29 RPS3 RPS3A RPS4X RPS6 RPS6KA2 RPS6KA3 RPS6KA4 RPS6KA5 RPS6KA6 RPS6KB2 RPS6KC1 RPS6KL1
RPS7 RPSA RPTOR RPUSD3 RRAGA RRAGD RRAS RRAS2 RRBP1 RREB1 RRM2B RRN3 RRP12 RRP7A RRP8 RRP9 RSAD1 RSBN1L RSF1 RSL1D1 RSL24D1 RSPH1 RSPH4A RSPH9 RSPO2
RSPO3 RSPRY1 RSRC2 RSU1 RTCA RTCB RTEL1 RTF1 RTL4 RTN2 RTN3 RTN4 RTN4IP1 RTN4R RTN4RL1 RTP1 RTP5 RTRAF RUFY1 RUFY2 RUFY3 RUNDC3A RUNX1T1 RUSC1 RUSC2
RUVBL1 RWDD3 RXFP1 RXFP3 RXFP4 RXRA RXRB RYBP RYR2 RYR3 S100A1 S100A10 S100A11 S100A16 S100A5 S100A6 S100PBP S1PR1 S1PR2 S1PR3 SAA1 SAA2 SAC3D1 SACM1L SACS
SAFB SAFB2 SALL2 SAMD11 SAMD4A SAMD9 SAMD9L SAMHD1 SAMM50 SAP18 SARAF SARDH SARM1 SARNP SARS1 SARS2 SART3 SASH1 SASS6 SATB1 SATB2 SAXO1 SAXO4 SAXO6 SBDS
SBF2 SBNO2 SBSPON SC5D SCAF4 SCAF8 SCAMP3 SCAMP4 SCAMP5 SCAND1 SCAND3 SCAPER SCARA3 SCARB2 SCARF2 SCCPDH SCD SCD5 SCFD1 SCFD2 SCG2 SCG3 SCG5 SCGB1D2 SCGB3A1
SCGN SCHIP1 SCIMP SCIN SCLY SCMH1 SCML1 SCN10A SCN11A SCN1A SCN1B SCN2A SCN2B SCN3A SCN3B SCN4B SCN5A SCN9A SCNN1B SCNN1D SCO1 SCOC SCP2 SCRG1 SCRIB
SCRN1 SCRN3 SCRT1 SCYL1 SCYL2 SDC2 SDC3 SDC4 SDCBP SDCBP2 SDCCAG8 SDE2 SDF2L1 SDF4 SDHA SDHAF1 SDHB SDHC SDHD SDK1 SDK2 SDR16C5 SDR39U1 SEC11C SEC13
SEC14L1 SEC14L2 SEC14L5 SEC16A SEC22C SEC23A SEC23IP SEC24A SEC24B SEC24D SEC31A SEC61A1 SEC61B SEC61G SEC63 SECISBP2 SEL1L3 SELENBP1 SELENOI SELENOM SELENOP SELENOW SELPLG SEM1 SEMA3A
SEMA3E SEMA3F SEMA4B SEMA4C SEMA4D SEMA4F SEMA4G SEMA5B SEMA6A SEMA6B SEMA6C SEMA6D SEMA7A SENP2 SENP6 SENP7 SENP8 SEPSECS SEPTIN11 SEPTIN12 SEPTIN2 SEPTIN3 SEPTIN4 SEPTIN5 SEPTIN7
SERBP1 SERF1A SERF1B SERGEF SERHL2 SERINC1 SERINC4 SERINC5 SERP2 SERPINA1 SERPINA3 SERPINA7 SERPINB2 SERPINB6 SERPINC1 SERPINE2 SERPINF1 SERPING1 SERPINH1 SERPINI1 SERTAD2 SERTAD4 SERTM1 SESN2 SESTD1
SET SETBP1 SETD1B SETD2 SETD3 SETD6 SETD7 SETDB2 SETX SEZ6 SEZ6L SEZ6L2 SF1 SF3B1 SFI1 SFMBT2 SFPQ SFR1 SFRP1 SFRP4 SFRP5 SFSWAP SFTPB SFXN5 SG223_HUMAN
SGCB SGCE SGIP1 SGK1 SGK2 SGK3 SGMS1 SGPL1 SGPP1 SGPP2 SGSM1 SGSM2 SGSM3 SH2B1 SH2B3 SH2D3C SH2D5 SH3BGRL SH3BGRL2 SH3BP2 SH3BP5L SH3D19 SH3GL1 SH3GL2 SH3GL3
SH3GLB1 SH3GLB2 SH3PXD2A SH3PXD2B SH3RF1 SH3RF2 SH3RF3 SH3TC2 SHANK1 SHANK2 SHB SHC2 SHC3 SHISA4 SHISA5 SHISA6 SHISA9 SHISAL1 SHKBP1 SHOC2 SHPK SHPRH SHROOM1 SHROOM4 SHTN1
SIAE SIAH1 SIAH2 SIAH3 SIGLEC10 SIGLEC5 SIGLEC9 SIGMAR1 SIK3 SIM2 SIN3A SIN3B SIPA1L1 SIPA1L2 SIPA1L3 SIRAL2 SIRPA SIRPB1 SIRPD SIRT2 SIRT5 SIRT7 SKAP2 SKIC3 SKP2
SLA SLAIN2 SLC10A1 SLC10A3 SLC10A4 SLC10A5 SLC11A2 SLC12A1 SLC12A4 SLC12A5 SLC12A6 SLC12A7 SLC13A3 SLC13A4 SLC13A5 SLC14A1 SLC15A2 SLC15A4 SLC16A1 SLC16A12 SLC16A14 SLC16A3 SLC16A4 SLC17A6 SLC17A7
SLC17A8 SLC18A1 SLC18A2 SLC18A3 SLC18B1 SLC19A1 SLC19A2 SLC19A3 SLC19A4P SLC1A1 SLC1A2 SLC1A3 SLC1A4 SLC1A6 SLC20A2 SLC22A1 SLC22A14 SLC22A15 SLC22A17 SLC22A8 SLC22A9 SLC23A2 SLC24A1 SLC24A3 SLC24A4
SLC24A5 SLC25A1 SLC25A11 SLC25A12 SLC25A16 SLC25A18 SLC25A21 SLC25A22 SLC25A23 SLC25A24 SLC25A25 SLC25A27 SLC25A28 SLC25A29 SLC25A3 SLC25A30 SLC25A34 SLC25A37 SLC25A39 SLC25A42 SLC25A43 SLC25A44 SLC25A46 SLC25A48 SLC25A5
SLC25A51 SLC25A53 SLC25A6 SLC26A10P SLC26A2 SLC26A4 SLC27A1 SLC27A3 SLC27A4 SLC27A6 SLC29A4 SLC2A1 SLC2A12 SLC2A13 SLC2A14 SLC2A3 SLC2A5 SLC30A10 SLC30A3 SLC30A4 SLC30A5 SLC30A6 SLC30A7 SLC30A8 SLC32A1
SLC35B1 SLC35D1 SLC35D3 SLC35D4 SLC35E2A SLC35E2B SLC35E3 SLC35E4 SLC35F1 SLC35F3 SLC35G1 SLC35G2 SLC35H1 SLC36A4 SLC37A2 SLC37A3 SLC38A1 SLC38A11 SLC38A2 SLC38A5 SLC38A6 SLC38A7 SLC39A10 SLC39A12 SLC39A13
SLC39A14 SLC3A1 SLC41A3 SLC43A2 SLC44A2 SLC44A3 SLC44A5 SLC45A3 SLC45A4 SLC46A1 SLC46A3 SLC47A1 SLC47A2 SLC48A1 SLC4A1 SLC4A10 SLC4A11 SLC4A2 SLC4A3 SLC4A7 SLC4A8 SLC50A1 SLC5A10 SLC5A11 SLC5A4
SLC5A5 SLC5A6 SLC5A7 SLC60A1 SLC60A2 SLC61A1 SLC66A2 SLC67A2 SLC6A1 SLC6A11 SLC6A12 SLC6A13 SLC6A15 SLC6A17 SLC6A3 SLC6A4 SLC6A5 SLC6A6 SLC6A7 SLC6A8 SLC6A9 SLC71A1 SLC7A10 SLC7A14 SLC7A4
SLC7A8 SLC8A1 SLC8A2 SLC8A3 SLC9A5 SLC9A6 SLC9A8 SLC9B1 SLC9D1 SLCO1C1 SLCO2A1 SLCO2B1 SLCO3A1 SLCO4A1 SLCO6A1 SLF1 SLFN12 SLFNL1 SLIT1 SLIT2 SLIT3 SLITRK1 SLITRK2 SLITRK3 SLITRK4
SLITRK5 SLITRK6 SLMAP SLTM SLX4 SMAD3 SMAD4 SMAD7 SMAD9 SMAP1 SMAP2 SMARCA2 SMARCA4 SMARCAD1 SMARCB1 SMARCC1 SMARCC2 SMARCE1 SMC1A SMC2 SMC3 SMC5 SMC6 SMCHD1 SMDT1
SMG1 SMG5 SMG6 SMG8 SMG9 SMIM12 SMIM15 SMIM18 SMIM29 SMIM3 SMIM43 SMIM8 SMN1 SMN2 SMNDC1 SMO SMOC1 SMOC2 SMOX SMPD2 SMPD3 SMPD4 SMPX SMUG1 SMURF1
SMYD4 SMYD5 SNAP25 SNAP29 SNAP47 SNAP91 SNAPIN SNCA SNCAIP SNCB SNHG28 SNN SNPH SNRK SNRNP200 SNRNP35 SNRPB2 SNRPD1 SNRPD3 SNRPE SNRPF SNRPG SNRPN SNTB2 SNTG1
SNTG2 SNUPN SNX10 SNX13 SNX14 SNX15 SNX18 SNX19 SNX2 SNX22 SNX25 SNX27 SNX29 SNX3 SNX32 SNX33 SNX5 SNX7 SOCS2 SOCS5 SOCS7 SOD2 SON SORBS2 SORCS1
SORCS2 SORCS3 SORD SORL1 SORT1 SOS1 SOS2 SOSTDC1 SOX11 SOX12 SOX14 SOX15 SOX18 SOX2 SOX21 SOX3 SOX30 SOX5 SOX8 SP1 SP140L SP4 SP8 SPA17 SPACA4
SPAG16 SPAG6 SPAG9 SPARCL1 SPART SPAST SPATA2 SPATA20 SPATA24 SPATA25 SPATA32 SPATA7 SPATA9 SPATC1 SPATS2L SPCS3 SPDL1 SPECC1 SPECC1L SPEF1 SPEF2 SPEG SPEM1 SPEN SPG11
SPHK2 SPHKAP SPICE1 SPIDR SPIN1 SPIN2A SPIN3 SPIN4 SPINK2 SPIRE1 SPIRE2 SPMIP6 SPNS1 SPNS2 SPO11 SPOCD1 SPOCK1 SPOCK2 SPOCK3 SPOPL SPOUT1 SPP1 SPPL3 SPRED1 SPRED2
SPRN SPRTN SPRY2 SPRY3 SPRY4 SPRYD4 SPSB1 SPSB3 SPSB4 SPTAN1 SPTBN1 SPTBN2 SPTBN4 SPTBN5 SPTLC1 SPTLC2 SPTLC3 SPTSSA SPTSSB SPZ1 SQOR SQSTM1 SRCAP SRD5A1 SREBF1
SRGAP1 SRGAP2 SRGAP3 SRI SRP19 SRP9 SRPK1 SRPK3 SRPRA SRR SRRD SRRM2 SRRM4 SRRT SRSF1 SRSF10 SRSF2 SRSF3 SRSF7 SRSF9 SRXN1 SS18L1 SSBP2 SSBP3 SSC5D
SSH1 SSH2 SSH3 SSPN SSR2 SSR3 SSR4 SST SSTR1 SSX2IP ST18 ST3GAL3 ST3GAL5 ST3GAL6 ST6GAL2 ST6GALNAC6 ST7L ST8SIA2 ST8SIA3 ST8SIA4 ST8SIA5 STAC STAC2 STAG2 STAM
STAM2 STAMBP STAMBPL1 STAP1 STAR STARD3NL STARD4 STARD7 STARD9 STAT1 STAU1 STEAP1B STIM2 STIMATE STIMATE-MUSTN1 STIP1 STK11 STK11IP STK16 STK24 STK25 STK35 STK39 STK4 STK40
STKLD1 STMN1 STMN2 STMN3 STMN4 STOM STOML1 STOML2 STON1 STON2 STOX1 STOX2 STPG1 STRA6 STRAP STRIP1 STRIP2 STRN3 STT3A STUM STX10 STX11 STX12 STX16 STX17
STX18 STX1B STX3 STX6 STX7 STXBP1 STXBP3 STXBP5 STXBP5L STXBP6 STYK1 SUCLG1 SUCLG2 SUCO SUGP2 SUGT1 SULF1 SULF2 SULT1A1 SULT1A2 SULT1A3 SULT1A4 SULT4A1 SUMO1 SUMO2
SUMO3 SUN1 SUN2 SUN3 SUPT16H SUPT5H SUPT6H SUPT7L SURF4 SUSD1 SUSD5 SUV39H1 SV2B SV2C SVBP SVOP SWAP70 SWI5 SYBU SYCE1 SYF2 SYMPK SYN1 SYN3 SYNCRIP
SYNDIG1 SYNE1 SYNE2 SYNGR1 SYNGR3 SYNJ1 SYNJ2 SYNM SYNPO SYNPR SYNRG SYP SYPL1 SYPL2 SYT1 SYT10 SYT11 SYT12 SYT13 SYT14 SYT15 SYT16 SYT2 SYT3 SYT4
SYT5 SYT9 SYTL2 SYTL4 SYVN1 SZT2 TAB1 TAB2 TAC1 TAC3 TACC1 TACC2 TACO1 TACR1 TACR3 TADA1 TADA2B TAF1 TAF11 TAF13 TAF1B TAF5 TAF5L TAF6 TAF7
TAF9 TAFA1 TAFA2 TAFA3 TAFA4 TAFA5 TAGLN3 TALDO1 TAMM41 TANC1 TANC2 TANGO2 TANGO6 TAOK1 TAOK2 TARDBP TARS1 TARS2 TARS3 TAS2R1 TAS2R10 TAS2R19 TAS2R31 TAS2R43 TAS2R5
TAS2R50 TASOR TASOR2 TASP1 TATDN2 TATDN3 TAX1BP1 TBC1D1 TBC1D10A TBC1D10B TBC1D10C TBC1D12 TBC1D13 TBC1D14 TBC1D15 TBC1D16 TBC1D17 TBC1D19 TBC1D2 TBC1D20 TBC1D21 TBC1D22A TBC1D22B TBC1D23 TBC1D24
TBC1D25 TBC1D2B TBC1D3 TBC1D30 TBC1D32 TBC1D3C TBC1D3F TBC1D3G TBC1D4 TBC1D7 TBC1D8 TBC1D8B TBC1D9 TBC1D9B TBCB TBCCD1 TBCD TBCE TBCEL TBCK TBL3 TBPL1 TBR1 TBX2 TBX3
TBX6 TBXAS1 TCAF1 TCAF2 TCAIM TCEA1 TCEA2 TCEAL2 TCEAL4 TCEAL5 TCEAL6 TCEAL7 TCEANC2 TCF12 TCF19 TCF20 TCF25 TCF4 TCF7L2 TCN2 TCP1 TCP10L TCP10L2 TCP10L3 TCP11
TCTN3 TDO2 TDRD5 TDRD7 TDRKH TDRP TEAD2 TECPR1 TECPR2 TECR TECTB TEF TEFM TEK TEKT1 TEKT2 TEKT3 TEKT5 TEKTL1 TELO2 TENM1 TENM2 TENM3 TENM4 TENT4A
TEP1 TEPSIN TESK1 TESK2 TESMIN TESPA1 TET1 TET2 TET3 TEX13A TEX19 TEX264 TEX29 TEX35 TF TFAP4 TFE3 TFEB TFEC TFG TFPI2 TFRC TGFA TGFB1I1 TGFB2
TGFBR2 TGFBR3 TGFBRAP1 TGIF1 THAP1 THAP10 THAP11 THAP12 THAP2 THAP3 THAP4 THAP5 THAP9 THBD THEMIS THEMIS2 THG1L THNSL1 THNSL2 THOC3 THOC5 THOP1 THPO THRA THRAP3
THRB THSD7A THSD7B THTPA THY1 THYN1 TIAM1 TIAM2 TICAM1 TIGD1 TIGD6 TIGD7 TIMD4 TIMM10 TIMM17A TIMM17B TIMM23 TIMM44 TIMM50 TIMM8A TIMM8B TIMM9 TIMP4 TIPARP TIPE3
TIRAP TJP2 TK2 TKFC TKT TKTL1 TLCD3B TLCD4 TLCD5 TLE1 TLE2 TLE3 TLE4 TLE5 TLK1 TLL2 TLN1 TLN2 TLR1 TLR4 TLR5 TLX2 TM7SF2 TM9SF2 TM9SF4
TMBIM1 TMBIM6 TMC1 TMC2 TMC6 TMC7 TMCC1 TMCC2 TMCC3 TMCO1 TMCO2 TMCO4 TMCO5A TMED10 TMED2 TMED4 TMED5 TMED8 TMEFF1 TMEFF2 TMEM102 TMEM106B TMEM108 TMEM11 TMEM115
TMEM116 TMEM120B TMEM126B TMEM128 TMEM130 TMEM131L TMEM132A TMEM132B TMEM132C TMEM132D TMEM132E TMEM135 TMEM140 TMEM141 TMEM144 TMEM14A TMEM14B TMEM150B TMEM150C TMEM151A TMEM151B TMEM158 TMEM165 TMEM167A TMEM167B
TMEM168 TMEM169 TMEM17 TMEM170A TMEM171 TMEM175 TMEM176B TMEM178A TMEM178B TMEM179 TMEM181 TMEM182 TMEM183A TMEM185A TMEM185B TMEM186 TMEM187 TMEM192 TMEM196 TMEM200A TMEM200B TMEM203 TMEM209 TMEM214 TMEM216
TMEM219 TMEM220 TMEM222 TMEM223 TMEM229B TMEM231 TMEM232 TMEM233 TMEM234 TMEM237 TMEM242 TMEM248 TMEM25 TMEM255A TMEM258 TMEM26 TMEM260 TMEM266 TMEM268 TMEM273 TMEM35A TMEM39A TMEM39B TMEM41B TMEM43
TMEM44 TMEM47 TMEM50A TMEM53 TMEM54 TMEM59 TMEM59L TMEM63A TMEM63B TMEM63C TMEM65 TMEM67 TMEM68 TMEM74 TMEM87A TMEM8B TMEM9 TMEM94 TMEM95 TMEM97 TMEM98 TMF1 TMIE TMOD1 TMOD2
TMOD3 TMPO TMPPE TMPRSS11E TMPRSS5 TMPRSS6 TMPRSS9 TMSB10 TMSB15A TMSB15B TMSB4X TMSB4Y TMT1B TMTC1 TMTC2 TMTC3 TMTC4 TMUB2 TMX1 TMX2 TMX3 TMX4 TNC TNFAIP1 TNFAIP8
TNFRSF11A TNFRSF19 TNFRSF21 TNFRSF25 TNFRSF4 TNFSF10 TNFSF18 TNIK TNK2 TNKS2 TNPO1 TNR TNRC18 TNRC6A TNRC6B TNRC6C TNS2 TNS3 TNS4 TOB1 TOB2 TOE1 TOM1 TOM1L2 TOMM20
TOMM40 TOMM70 TONSL TOP1MT TOP3A TOR1A TOR1AIP2 TOR1B TOX TOX2 TOX3 TOX4 TP53 TP53BP1 TP53BP2 TP53I13 TP53RK TP53TG5 TPCN1 TPD52 TPD52L2 TPGS2 TPH1 TPH2 TPI1
TPK1 TPM1 TPM4 TPP1 TPPP TPPP2 TPPP3 TPR TPRA1 TPRG1 TPRG1L TPRKB TPRN TPST1 TPST2 TPT1 TPX2 TRA2B TRADD TRAF1 TRAF2 TRAF3 TRAF3IP3 TRAF5 TRAFD1
TRAK1 TRAK2 TRAM1 TRAM1L1 TRAM2 TRANK1 TRAP1 TRAPPC10 TRAPPC2 TRAPPC2B TRAPPC2L TRAPPC4 TRAPPC8 TRAPPC9 TREM2 TREML4 TRH TRHR TRIAP1 TRIB1 TRIM11 TRIM13 TRIM16L TRIM17 TRIM2
TRIM23 TRIM3 TRIM33 TRIM34 TRIM35 TRIM36 TRIM37 TRIM44 TRIM5 TRIM52 TRIM6 TRIM65 TRIM66 TRIM67 TRIM68 TRIM69 TRIM8 TRIM9 TRIML2 TRIO TRIOBP TRIP11 TRMT1 TRMT10B TRMT112
TRMT2B TRMT5 TRMT6 TRMT61B TRNAU1AP TRNT1 TRO TRPC1 TRPC3 TRPC5 TRPC7 TRPM2 TRPM3 TRPM4 TRPT1 TRPV1 TRPV2 TRUB2 TSBP1 TSC2 TSC22D1 TSC22D2 TSC22D3 TSEN34 TSEN54
TSFM TSHZ1 TSHZ3 TSKS TSLIG3A TSLIG3B TSLIG3C TSLP TSN TSNARE1 TSNAX TSPAN11 TSPAN12 TSPAN13 TSPAN14 TSPAN16 TSPAN5 TSPAN7 TSPO TSPOAP1 TSPYL1 TSPYL2 TSPYL4 TSPYL5 TSR1
TSSK1B TSSK3 TTBK1 TTBK2 TTC1 TTC14 TTC19 TTC21B TTC28 TTC3 TTC38 TTC7A TTC8 TTC9 TTC9B TTC9C TTF2 TTI1 TTL TTLL1 TTLL11 TTLL5 TTLL7 TTR TTYH2
TTYH3 TUB TUBA1A TUBA1B TUBA1C TUBA4A TUBA8 TUBB1 TUBB2A TUBB2B TUBB3 TUBB4A TUBB4B TUBB8 TUBG2 TUBGCP2 TUBGCP3 TUBGCP5 TUBGCP6 TUFM TULP2 TULP4 TUSC2 TUT7 TVP23A
TVP23B TWF1 TWIST1 TWNK TXLNA TXLNG TXN TXNDC11 TXNDC12 TXNDC16 TXNDC2 TXNDC9 TXNIP TXNL1 TXNL4A TXNRD1 TYMP TYRO3 TYROBP TYSND1 TYW1 TYW3 TYW5 U2AF1 U2AF1L4
U2SURP UACA UBA1 UBA2 UBA52 UBA6 UBAC2 UBAP1 UBASH3B UBB UBC UBE2A UBE2B UBE2D2 UBE2D3 UBE2D4 UBE2E1 UBE2E2 UBE2F UBE2G1 UBE2I UBE2J2 UBE2K UBE2L3 UBE2L6
UBE2N UBE2O UBE2Q1 UBE2Q2 UBE2U UBE2V1 UBE2W UBE2Z UBE3A UBE3B UBE4B UBL3 UBL4A UBL4B UBLCP1 UBN2 UBOX5 UBP1 UBQLN1 UBQLN2 UBQLN4 UBR1 UBR2 UBR3 UBR4
UBR5 UBXN7 UCHL1 UCHL3 UCK1 UCMA UEVLD UFD1 UFL1 UFM1 UFSP1 UGGT2 UGT2A1 UGT8 UHRF2 UIMC1 ULBP1 ULK1 ULK2 ULK3 ULK4 UMPS UNC13A UNC13C UNC45A
UNC50 UNC5A UNC5B UNC5C UNC5D UNC79 UNC80 UNC93B1 UNK UPF2 UPF3A UPK3B UPP2 UPRT UQCC1 UQCC2 UQCC6 UQCR11 UQCRC1 UQCRC2 UQCRFS1 UQCRQ URB1 UROS USE1
USF3 USP1 USP10 USP11 USP12 USP14 USP15 USP16 USP18 USP19 USP20 USP21 USP22 USP24 USP25 USP28 USP31 USP32 USP33 USP34 USP35 USP36 USP37 USP38 USP39
USP4 USP43 USP45 USP46 USP54 USP6NL USP8 USP9X USP9Y UST UTP11 UTP23 UTP4 UTS2 UTS2B UTS2R UVSSA VAC14 VAMP1 VAMP2 VAMP7 VANGL2 VAPB VARS2 VASH1
VASH2 VASP VAT1 VAT1L VAV2 VAX1 VBP1 VCAN VCP VCPIP1 VCPKMT VDAC1 VDAC2 VEGFB VEPH1 VEZT VGLL4 VHL VHLL VILL VIM VIPR1 VIPR2 VIRMA VKORC1
VMA12 VMA22 VN1R1 VOPP1 VPS13A VPS13B VPS16 VPS18 VPS25 VPS26A VPS26C VPS29 VPS35 VPS36 VPS37A VPS37C VPS39 VPS41 VPS45 VPS50 VPS52 VPS8 VRK1 VRK3 VSIG10L
VSIG4 VSIG8 VSIR VSNL1 VSTM2A VSTM4 VTA1 VTI1B VTN VWA2 VWA3A VWA8 VWC2 VWC2L WAC WARS2 WASF3 WASH6P WASHC4 WASL WBP2 WBP2NL WBP4 WDFY1 WDFY3
WDFY4 WDHD1 WDPCP WDR1 WDR11 WDR13 WDR18 WDR19 WDR33 WDR35 WDR36 WDR44 WDR45 WDR47 WDR48 WDR59 WDR6 WDR7 WDR70 WDR73 WDR82 WDR83OS WDR93 WDSUB1 WDTC1
WEE1 WFDC6 WFDC9 WFIKKN1 WFS1 WHAMM WHRN WIF1 WIPF2 WIZ WNK3 WNT10A WNT10B WNT11 WNT2 WNT4 WNT7A WNT8B WRAP53 WSB1 WSB2 WSCD1 WSCD2 WTAP WWC1
WWC2 WWC3 WWP1 WWP2 WWTR1 XAB2 XIAP XKR4 XKRX XPC XPO1 XPO4 XPO5 XPO6 XPO7 XRCC2 XRCC6 XRN1 YAF2 YAP1 YARS1 YBX2 YDJC YEATS2 YES1
YI025_HUMAN YIF1A YIPF1 YME1L1 YOD1 YPEL1 YPEL4 YTHDC1 YTHDC2 YWHAE YWHAG YWHAH YWHAH-AS1 YWHAQ YWHAZ YY1 YY1AP1 ZACN ZAP70 ZBED1 ZBED4 ZBED5 ZBED8L ZBTB1 ZBTB10
ZBTB16 ZBTB17 ZBTB18 ZBTB2 ZBTB21 ZBTB22 ZBTB24 ZBTB26 ZBTB33 ZBTB34 ZBTB37 ZBTB39 ZBTB4 ZBTB40 ZBTB41 ZBTB42 ZBTB43 ZBTB44 ZBTB47 ZBTB49 ZBTB5 ZBTB7A ZBTB8A ZBTB8B ZC3H11A
ZC3H12B ZC3H12C ZC3H13 ZC3H15 ZC3H18 ZC3H3 ZC3H4 ZC3H6 ZC3H7B ZC3HAV1 ZC4H2 ZCCHC10 ZCCHC12 ZCCHC14 ZCCHC2 ZCCHC24 ZCCHC4 ZCCHC7 ZCCHC8 ZCCHC9 ZCRB1 ZDBF2 ZDHHC14 ZDHHC15 ZDHHC16
ZDHHC17 ZDHHC2 ZDHHC22 ZDHHC4 ZDHHC5 ZDHHC8 ZDHHC9 ZEB1 ZEB2 ZFAND2A ZFAND2B ZFAND6 ZFAT ZFC3H1 ZFHX2 ZFP1 ZFP14 ZFP2 ZFP28 ZFP3 ZFP30 ZFP37 ZFP62 ZFP82 ZFP90
ZFR ZFR2 ZFTRAF1 ZFYVE1 ZFYVE16 ZFYVE21 ZFYVE26 ZFYVE27 ZFYVE28 ZFYVE9 ZGLP1 ZGPAT ZGRF1 ZHX2 ZHX3 ZIC1 ZIC2 ZIC3 ZIC4 ZIM2 ZKSCAN1 ZKSCAN2 ZKSCAN5 ZKSCAN7 ZMAT1
ZMAT4 ZMIZ1 ZMIZ2 ZMPSTE24 ZMYM2 ZMYM3 ZMYM4 ZMYM5 ZMYM6 ZMYND10 ZMYND11 ZMYND19 ZMYND8 ZNF10 ZNF107 ZNF12 ZNF133 ZNF134 ZNF135 ZNF138 ZNF143 ZNF154 ZNF155 ZNF157 ZNF160
ZNF169 ZNF17 ZNF175 ZNF18 ZNF180 ZNF189 ZNF19 ZNF195 ZNF2 ZNF20 ZNF202 ZNF207 ZNF211 ZNF212 ZNF213 ZNF214 ZNF219 ZNF22 ZNF22-AS1 ZNF221 ZNF223 ZNF229 ZNF23 ZNF233 ZNF234
ZNF239 ZNF25 ZNF250 ZNF251 ZNF260 ZNF263 ZNF264 ZNF266 ZNF273 ZNF274 ZNF276 ZNF28 ZNF280D ZNF282 ZNF283 ZNF284 ZNF285 ZNF286A ZNF287 ZNF292 ZNF300 ZNF317 ZNF318 ZNF319 ZNF32
ZNF320 ZNF322 ZNF324 ZNF324B ZNF329 ZNF333 ZNF337 ZNF34 ZNF346 ZNF347 ZNF35 ZNF354A ZNF354B ZNF362 ZNF365 ZNF382 ZNF384 ZNF385B ZNF385C ZNF391 ZNF396 ZNF398 ZNF407 ZNF41 ZNF410
ZNF415 ZNF417 ZNF418 ZNF419 ZNF423 ZNF426 ZNF43 ZNF431 ZNF432 ZNF436 ZNF439 ZNF44 ZNF440 ZNF442 ZNF445 ZNF451 ZNF454 ZNF460 ZNF461 ZNF462 ZNF468 ZNF469 ZNF470 ZNF471 ZNF473
ZNF474 ZNF48 ZNF480 ZNF483 ZNF485 ZNF490 ZNF491 ZNF492 ZNF493 ZNF497 ZNF500 ZNF501 ZNF506 ZNF507 ZNF510 ZNF511 ZNF512 ZNF512B ZNF513 ZNF521 ZNF524 ZNF525 ZNF526 ZNF527 ZNF528
ZNF529 ZNF530 ZNF532 ZNF536 ZNF540 ZNF547 ZNF550 ZNF557 ZNF563 ZNF564 ZNF565 ZNF566 ZNF567 ZNF568 ZNF569 ZNF570 ZNF573 ZNF574 ZNF577 ZNF582 ZNF584 ZNF585B ZNF587 ZNF592 ZNF593
ZNF594 ZNF596 ZNF597 ZNF599 ZNF600 ZNF605 ZNF606 ZNF608 ZNF609 ZNF610 ZNF611 ZNF615 ZNF618 ZNF620 ZNF621 ZNF623 ZNF624 ZNF629 ZNF630 ZNF638 ZNF639 ZNF641 ZNF644 ZNF646 ZNF649
ZNF652 ZNF653 ZNF655 ZNF658 ZNF660 ZNF662 ZNF664 ZNF665 ZNF668 ZNF672 ZNF674 ZNF680 ZNF681 ZNF682 ZNF684 ZNF687 ZNF688 ZNF69 ZNF691 ZNF696 ZNF700 ZNF704 ZNF706 ZNF707 ZNF708
ZNF709 ZNF710 ZNF711 ZNF714 ZNF721 ZNF74 ZNF747 ZNF75D ZNF764 ZNF765 ZNF766 ZNF771 ZNF772 ZNF776 ZNF777 ZNF785 ZNF786 ZNF792 ZNF793 ZNF804A ZNF804B ZNF813 ZNF821 ZNF835 ZNF836
ZNF839 ZNF84 ZNF845 ZNF846 ZNF860 ZNF862 ZNF92 ZNF93 ZNFX1 ZNG1A ZNG1B ZNRF3 ZP2 ZP3 ZPR1 ZRANB2 ZRSR2 ZRSR2P1 ZSCAN1 ZSCAN12 ZSCAN18 ZSCAN2 ZSCAN20 ZSCAN25 ZSCAN4
ZSWIM3 ZSWIM5 ZSWIM6 ZSWIM8 ZXDA ZXDB ZYG11B ZZEF1 ZZZ3

Identifier: BTO:0000227
Parent terms: part of nervous system
Child terms with annotated genes: brain (8403); spinal cord (165)
